# regulation of DNA strand resection involved in replication fork processing

Organism: Xenopus tropicalis
Source: Gene Ontology annotations
Aspect: biological process
Evidence codes: IBA biological aspect of ancestor

Any process that modulates the frequency, rate or extent of DNA strand resection involved in replication fork processing.

Genes annotated directly (1):
- znf365 (zinc finger protein 365): involved in, IBA

Identifier: GO:0110026
Parent terms: is a regulation of DNA metabolic process
Regulates: regulates DNA strand resection involved in replication fork processing
